# Contracture of the proximal interphalangeal joint of the 3rd finger

Organism: Homo sapiens
Source: Human Phenotype Ontology gene annotations

Chronic loss of joint motion of the proximal interphalangeal joint of the 3rd finger due to structural changes in non-bony tissue.

Genes with this phenotype in their diseases (7):
- COL1A1 (collagen type I alpha 1 chain): Ehlers-Danlos syndrome, arthrochalasia type (OMIM:130060, 1/1)
- MED25 (mediator complex subunit 25): Basel-Vanagaite-Smirin-Yosef syndrome (ORPHA:464738, occasional)
- NEDD4L (NEDD4 like E3 ubiquitin protein ligase): periventricular nodular heterotopia 7 (OMIM:617201, 1/7)
- PLOD3 (procollagen-lysine,2-oxoglutarate 5-dioxygenase 3): bone fragility with contractures, arterial rupture, and deafness (OMIM:612394, 1/1)
- SLC26A2 (solute carrier family 26 member 2): Multiple epiphyseal dysplasia type 4 (ORPHA:93307, occasional)
- SMC1A (structural maintenance of chromosomes 1A): developmental and epileptic encephalopathy, 85, with or without midline brain defects (OMIM:301044, 1/10)
- TBX2 (T-box transcription factor 2): vertebral anomalies and variable endocrine and T-cell dysfunction (OMIM:618223, 3/4)

Identifier: HP:0009471
Synonyms: Camptodactyly of the 3rd finger; Camptodactyly of the third finger
Parent terms: is a Joint contracture of the 3rd finger; is a Camptodactyly of finger
